Organism: Sus scrofa
Source: Gene Ontology annotations
Aspect: cellular component
Evidence codes: IBA biological aspect of ancestor; IEA electronic annotation

Genes annotated directly (3):
- TCF25 (transcription factor 25): part of, IBA
- NEMF (nuclear export mediator factor): part of, IBA; IEA
- LTN1 (listerin E3 ubiquitin protein ligase 1): part of, IEA; IBA

GO term: RQC complex
A multiprotein complex that forms a stable complex with large ribosomal subunits (60S in eukaryotes and 50S in prokaryotes) containing stalled polypeptides and triggers their degradation (ribosomal quality control). In budding yeast, this complex includes Cdc48p, Rkr1p, Tae2p, Rqc1p, Npl4p and Ufd1p proteins.
Identifier: GO:1990112
Synonyms: ribosome quality control complex; ribosome-bound quality control complex
Parent terms: is a protein-containing complex
